# 15120961-Figure6

Organism: Mus musculus
Source: Enrichr library GeneSigDB
Set type: gene signatures transcribed from tables of published papers
Resource: https://pubmed.ncbi.nlm.nih.gov/22110038/

Genes (49):
- Rpp25l (ribonuclease P/MRP 25 subunit-like)
- Atxn7l3b (ataxin 7-like 3B)
- A430005L14Rik (RIKEN cDNA A430005L14 gene)
- Acadm (acyl-Coenzyme A dehydrogenase, medium chain)
- Adprs (ADP-ribosylserine hydrolase)
- Ahnak (AHNAK nucleoprotein)
- Cdkn1c (cyclin dependent kinase inhibitor 1C)
- Commd5 (COMM domain containing 5)
- Ctnnd1 (catenin delta 1)
- D10627
- Ddhd1 (DDHD domain containing 1)
- Ddx6 (DEAD-box helicase 6)
- Fignl1 (fidgetin-like 1)
- Grpel2 (GrpE-like 2, mitochondrial)
- Gtf2a1 (general transcription factor II A, 1)
- Hip1r (huntingtin interacting protein 1 related)
- Ints5 (integrator complex subunit 5)
- Isca1 (iron-sulfur cluster assembly 1)
- Jagn1 (jagunal vesicle mediated transporter 1)
- Jtb (jumping translocation breakpoint)
- Kras (Kras proto-oncogene, GTPase)
- Lyl1 (lymphoblastomic leukemia 1)
- Mcl1 (myeloid cell leukemia sequence 1)
- Mcm10 (minichromosome maintenance 10 replication initiation factor)
- Mepce (methylphosphate capping enzyme)
- Map4 (microtubule-associated protein 4)
- Ndufaf1 (NADH:ubiquinone oxidoreductase complex assembly factor 1)
- Nfkbia (nuclear factor of kappa light polypeptide gene enhancer in B cells inhibitor, alpha)
- Ngrn (neugrin, neurite outgrowth associated)
- Pex2 (peroxisomal biogenesis factor 2)
- Rad1 (RAD1 checkpoint DNA exonuclease)
- Sigmar1 (sigma non-opioid intracellular receptor 1)
- Slc11a2 (solute carrier family 11 (proton-coupled divalent metal ion transporters), member 2)
- Slc2a1 (solute carrier family 2 (facilitated glucose transporter), member 1)
- Slc38a2 (solute carrier family 38, member 2)
- Socs3 (suppressor of cytokine signaling 3)
- Spryd4 (SPRY domain containing 4)
- Stx6 (syntaxin 6)
- Tarbp2 (TARBP2, RISC loading complex RNA binding subunit)
- Tbp (TATA box binding protein)
- Tgds (TDP-glucose 4,6-dehydratase)
- Ubc (ubiquitin C)
- Unc50 (unc-50 homolog)
- Usp10 (ubiquitin specific peptidase 10)
- Utp3 (UTP3 small subunit processome component)
- Zbtb2 (zinc finger and BTB domain containing 2)
- Zbtb45 (zinc finger and BTB domain containing 45)
- Zfp422 (zinc finger protein 422)
- Zscan21 (zinc finger and SCAN domain containing 21)

Study: PMID:15120961
